Organism: Homo sapiens
Source: miEAA, miRBase Seed family mature

microRNAs (1):
hsa-miR-124-5p

microRNA set: GUGUUCA
